ISG20 (Homo sapiens): relations recorded in MSigDB transcription factor motif sets

ISG20 has its expression controlled by CREB1; FOXA2; FOXF2; FOXQ1; JUN.